neural crest cell development
Danio rerio, Gene Ontology annotations

The process aimed at the progression of a neural crest cell over time, from initial commitment of the cell to its specific fate, to the fully functional differentiated cell.

Identifier: GO:0014032
Parent terms: is a stem cell development; part of neural crest cell differentiation
Child terms with annotated genes: neural crest cell migration (56); cardiac neural crest cell development involved in heart development (1)
Aspect: biological process
Evidence codes: IBA biological aspect of ancestor; IEA electronic annotation; IGI genetic interaction; IMP mutant phenotype; ISS sequence or structural similarity

Genes annotated directly (32):
- tfap2a (transcription factor AP-2 alpha): acts upstream of or within, IGI with ZFIN:ZDB-GENO-980202-957, ZFIN:ZDB-MRPHLNO-080220-1 PMID:17258188; IGI with ZFIN:ZDB-MRPHLNO-060927-3, ZFIN:ZDB-MRPHLNO-080213-3 PMID:17724731; IGI with ZFIN:ZDB-GENO-120220-11 PMID:19439494; IGI with ZFIN:ZDB-GENO-110803-2 PMID:19955371; 4 more
- olfm2a (olfactomedin 2a): acts upstream of or within, IMP PMID:18037275
- med12 (mediator complex subunit 12): acts upstream of or within, IMP PMID:16712834
- tbx1 (T-box transcription factor 1): acts upstream of or within, IMP PMID:24286429
- pef1 (penta-EF-hand domain containing 1): involved in, ISS
- kbtbd8 (kelch repeat and BTB domain containing 8): involved in, IEA; ISS
- tapt1b (transmembrane anterior posterior transformation 1b): involved in, IMP PMID:26365339
- foxd3 (forkhead box D3): acts upstream of or within, IMP PMID:17013879; IGI with ZFIN:ZDB-GENO-120220-11 PMID:19439494; IGI with ZFIN:ZDB-GENO-110803-2 PMID:19955371; IGI with ZFIN:ZDB-GENO-120530-2 PMID:21963426; 2 more
- thraa (thyroid hormone receptor alpha a): acts upstream of or within, IMP PMID:23165295
- leo1 (LEO1 component of Paf1/RNA polymerase II complex): acts upstream of or within, IMP PMID:20178782
- cygb1 (cytoglobin 1): acts upstream of or within, IMP PMID:33358912
- dla (deltaA): acts upstream of or within, IMP PMID:10851132
- fgf3 (fibroblast growth factor 3): acts upstream of or within, IMP PMID:23992145
- amer1 (APC membrane recruitment protein 1): acts upstream of or within, IMP PMID:38255806
- wtip (WT1 interacting protein): involved in, ISS
- sema3d (sema domain, immunoglobulin domain (Ig), short basic domain, secreted, (semaphorin) 3D): acts upstream of or within, IMP PMID:16971468
- gria2a (glutamate ionotropic receptor AMPA type subunit 2a): acts upstream of or within, IMP PMID:24818983
- rgs2 (regulator of G protein signaling 2): acts upstream of or within, IGI with pparda PMID:27979767
- erbb3b (erb-b2 receptor tyrosine kinase 3b): acts upstream of or within, IMP PMID:18508863
- vwa1 (von Willebrand factor A domain containing 1): acts upstream of or within, IMP PMID:33015062
- esf1 (ESF1 nucleolar pre-rRNA processing protein): acts upstream of or within, IMP PMID:30073783
- pparda (peroxisome proliferator-activated receptor delta a): acts upstream of or within, IGI with rgs2 PMID:27979767
- paf1 (PAF1 homolog, Paf1/RNA polymerase II complex component): involved in, IMP PMID:31784460
- sf3b1 (splicing factor 3b, subunit 1): acts upstream of or within, IMP PMID:22562198
- polr1a (RNA polymerase I subunit A): acts upstream of or within, IMP PMID:25913037
- adarb1a (adenosine deaminase RNA specific B1a): acts upstream of or within, IMP PMID:24818983
- satb2 (SATB homeobox 2): acts upstream of or within, IMP PMID:34667153
- hmgcrb (3-hydroxy-3-methylglutaryl-CoA reductase b): acts upstream of or within, IMP PMID:27488927
- eif3ba (eukaryotic translation initiation factor 3, subunit Ba): acts upstream of or within, IMP PMID:23791820
- sox8a (SRY-box transcription factor 8a): involved in, IBA
- klhl12 (kelch like family member 12): involved in, ISS
- dlx2a (distal-less homeobox 2a): acts upstream of or within, IMP PMID:18158147

Further genes annotated to more specific terms (51):
- zfhx4 (zinc finger homeobox 4)
- alx3 (ALX homeobox 3)
- ovol1a (ovo-like zinc finger 1a)
- phactr4b (phosphatase and actin regulator 4b)
- ttc8 (tetratricopeptide repeat domain 8)
- alx1 (ALX homeobox 1)
- foxe1 (forkhead box E1)
- capzb (capping actin protein of muscle Z-line subunit beta)
- rcc2 (regulator of chromosome condensation 2)
- nrarpa (NOTCH regulated ankyrin repeat protein a)
- pdgfra (platelet-derived growth factor receptor, alpha polypeptide)
- gdnfa (glial cell derived neurotrophic factor a)
- chd7 (chromodomain helicase DNA binding protein 7)
- nusap1 (nucleolar and spindle associated protein 1)
- acvr2aa (activin A receptor type 2Aa)
- phactr4a (phosphatase and actin regulator 4a)
- sema3ab (sema domain, immunoglobulin domain (Ig), short basic domain, secreted, (semaphorin) 3Ab)
- coro1ca (coronin 1Ca)
- hdac4 (histone deacetylase 4)
- tncb (tenascin Cb)
- foxc1b (forkhead box C1b)
- fn1a (fibronectin 1a)
- rab11fip2 (RAB11 family interacting protein 2 (class I))
- krt18a.1 (keratin 18a, tandem duplicate 1)
- cdh2 (cadherin 2, type 1, N-cadherin (neuronal))
- sema3c (sema domain, immunoglobulin domain (Ig), short basic domain, secreted, (semaphorin) 3C)
- colec11 (collectin subfamily member 11)
- pak1 (p21 protein (Cdc42/Rac)-activated kinase 1)
- wdr11 (WD repeat domain 11)
- chd8 (chromodomain helicase DNA binding protein 8)
- nrp1a (neuropilin 1a)
- ocrl (OCRL inositol polyphosphate-5-phosphatase)
- sema3e (sema domain, immunoglobulin domain (Ig), short basic domain, secreted, (semaphorin) 3E)
- atp6v0a1a (ATPase H+ transporting V0 subunit a1a)
- pdgfaa (platelet-derived growth factor alpha polypeptide a)
- cep41 (centrosomal protein 41)
- lrp5 (low density lipoprotein receptor-related protein 5)
- prickle1b (prickle homolog 1b)
- pdgfrb (platelet-derived growth factor receptor, beta polypeptide)
- rax (retina and anterior neural fold homeobox)
- sema3aa (sema domain, immunoglobulin domain (Ig), short basic domain, secreted, (semaphorin) 3Aa)
- krt8 (keratin 8)
- glrx2 (glutaredoxin 2)
- masp1 (MBL associated serine protease 1)
- pax6b (paired box 6b)
- col18a1a (collagen type XVIII alpha 1 chain a)
- mmp17b (matrix metallopeptidase 17b)
- foxc1a (forkhead box C1a)
- radil (Ras association and DIL domains)
- pard3ab (par-3 family cell polarity regulator alpha, b)
- lef1 (lymphoid enhancer binding factor 1)
